Organism: Homo sapiens
Source: Harmonizome dataset NURSA Protein Complexes
Set type: protein complex
Association: protein-protein complex associations by identification of protein in complex recovered using IP-MS
Measurement: protein complex by immuno-precipitation followed by mass spectrometry

Genes (211):
MED16, SMARCC2, RPS8, H1-1, MSH2, SMARCB1, HSPA2, CTTN, RBM39, MED4, FASN, IPO7, PUM1, TFPT, CHTF18, RPS2, SLX9, U2AF1, TRIP13, DDB1, NACA, POLR1A, C4B, TUBB6, MTA2,
PRRC2C, FOXP1, RBM10, TACC2, DDX5, CTBP2, DDX19A, KIF2C, RIF1, MYO5C, SRGAP2, FHL3, TUBB7P, CSE1L, CNOT1, KIF23, ILF2, TOP2B, MAGED2, WRNIP1, DSP, TUBB, ILF3, RALBP1, HSF2,
DDX17, SEPTIN2, RPL17P39, SMC3, RPL7, RPA3, PRDX2, TAF5L, ANXA2, MED30, HSPA4, TARDBP, HSPA1L, HNRNPK, TOP2A, POLDIP3, KPNB1, SF3A1, CCT3, PUF60, HSP90B1, PARP1, SACK1G, GRIP1, ACTC1,
SMC2, CCDC9, HSPB1, POLR1B, TNPO2, GTF3C3, TAF6, PFKFB2, HSPA1B, INTS1, NSUN2, DNM3, RFX5, GCN1, RCN1, HLTF, NUMA1, TUBA1C, EXOSC6, EPRS1, EIF4A2, LMNA, KCTD3, MED1, RFC3,
RPS4Y1, DDX52, HNRNPLL, CNOT2, MSH6, DIDO1, SEPTIN9, PUM3, MAD1L1, GATAD2B, HCFC1, LRRC40, YWHAQ, CSNK1A1, HDAC1, NIBAN2, CDC42EP4, SLTM, EEF1A1, RACGAP1, PTBP1, ANLN, MATR3, REPS1, HNRNPR,
HSP90AB1, HSP90AA1, SMARCA5, NUP153, RANGAP1, HSPA5, RAD50, KIFC1, ENO1, DDX3Y, TCOF1, U2SURP, RARS1, GATAD2A, LARS1, CCAR2, DIAPH1, RPLP0, SYMPK, CLASP2, RCOR1, PFKP, EIF4A3, MED17, CENPF,
HNRNPU, SNRNP200, XPO1, FUBP1, MOB1A, HNRNPA1, RBBP5, SYDE1, RUVBL1, KHDRBS1, TCERG1, RPRD2, VIM, DDX46, NDRG1, RPL15, IQGAP1, ARHGEF2, GAPDH, RBMXL1, RPA1, TUBB2A, DRG1, B3GLCT, GTF3C4,
REPS2, GARNL3, HNRNPM, CNKSR2, NACC1, RAVER1, HK1, KARS1, PCBP2, CKAP5, HSPA6, TUBB4B, TUBA3E, FGD6, SFPQ, UBE2K, WDR5, RPL10, SRRM2, HSPD1, SHKBP1, PCBP1, DDX39A, GTF2I, SCAF8,
EIF4G1, NCBP1, RXRB, HSPA8, MLLT1, DNM2, RFC2, FEN1, CTNND1, EEF1A2, MDC1

Gene list: BL1109 (CENPF)
